ERN1 (endoplasmic reticulum to nucleus signaling 1)
Homo sapiens, KEA3, STRING library

Content: functional partners from STRING

Associated proteins (1537):
MAPRE1, RNFT1, TLR1, NOX4, ADGRV1, RGS8, GCG, RAB4B, LINGO1, RHOA, LRTM1, HSF1, DGKB, AHSP, FAF2, DIRAS2, ARF4, RPP21, TSSK1B, DHCR7, RGS1, FKBP15, TADA3, RHOBTB3, DNAJB11,
MED15, EMD, ERN2, LEFTY1, FN1, SH2D1A, PDP1, PRKDC, SUPT20H, ESR1, OGT, LINGO3, KDELR2, RRAD, SEC61A2, MLXIP, ARF1, SLC11A1, NTF3, PPP2R5A, MME, RGS14, IL16, ABI3, SEC24A,
NFE2L1, SLC2A2, RASL11B, RAB11A, LRRC8B, MAVS, PTPRB, TP53RK, MAPK15, IGF1, UBE2D3, FMOD, CRKL, TANK, NOTCH1, RNF13, CREBBP, BMP8B, MAPK3, LRIG3, ARL8B, DDRGK1, ARFGEF2, PTER, REN,
RGS3, RGS7, PRELP, FKBP3, PKP2, SDHB, BMP5, RFC4, IRF4, EDEM1, CASP4, CYTIP, PPP1CA, WIPI1, HSFX2, SCN5A, PIM3, SCARA3, MAPK13, MSH2, NTF4, ULK1, PPM1B, PSMG2, SCP2,
DVL1, UAP1, PYGB, CFL1, CALM1, TAOK3, TRIB1, SATB1, SHANK2, GCKR, ARL17A, PDIA3, LEMD3, MYSM1, PABPC1, P4HB, CD40, EIF2B5, EIF2S1, HSPA5, SIRT3, ARVCF, TMED10, PTPN22, CXCL12,
RAB42, ILKAP, TLR6, TSSK2, GDF1, PPIF, TRAF6, RHOT1, ATP5PF, SSR1, XBP1, PTPRU, DNAJC1, SHC4, LRP2BP, RAB7B, MYH7, ANXA5, EFNA1, PTPRS, SEC61A1, LRIT1, DYRK4, LUM, RGS6,
HMGCR, CHADL, YWHAE, SGK3, RABL2B, PPARGC1A, ZNF3, BMP3, IGLL5, DPM1, DICER1, SHC2, CTSD, FBXO8, LRRTM2, PRKAA1, LRRN3, FKBP11, UBE2E3, PLCD1, RASL10B, DRC5, RHOD, RHOT2, TPTE,
RWDD2A, ATF4, LRRC70, UBE2B, LRRC8E, RAD51, DERL3, LRRC8D, NUP210, UBC, IGHV3-11, IGHV3-15, RHOBTB2, XRN1, CLIC1, MXRA5, LRFN1, HIPK2, STAT6, LNX2, RASD1, BCAP31, RHOF, SCYL3, RASGRP2,
UBE2D1, KIAA1614, ATXN2L, MELK, SEL1L3, PDIA4, DSG2, DOK6, B2M, CRELD2, GATA4, PRKN, HSPA4L, RALB, HSD17B4, TLR7, PGC, PARD3, TXN, BCL2L1, ADAT2, G6PC2, IL2RA, WHRN, RPL17,
CDKN2A, DHX9, PTEN, SEC24C, AGO1, TAB1, GNRH1, CDKN3, PLCL1, HES5, XRRA1, PI4K2A, MFN2, AZI2, SKP1, GP5, RERGL, PPP2R5C, GYS1, LRRC38, CEBPB, HDAC9, CYCS, GYS2, RNF145,
BAZ2A, PIDD1, RNASEL, ACTB, ARL5C, RBM24, PTPRG, NHERF1, UBE2L6, RHEB, DLG5, TGFB2, RELA, NME8, DIS3, ARL15, IGDCC3, APH1B, RIPK1, SYNJ1, VPS35, LRRK1, RACK1, RAB4A, SMARCD1,
UCKL1, CFTR, INHBE, PPP2R1A, MAP3K15, LRRN4, NIM1K, PYGL, UAP1L1, PLCG2, UCHL1, LRRN1, DUSP1, RHOH, EFNA3, SCYL1, NBR1, INPP5J, ARL1, PDZK1, HSPB3, GLI1, BMP10, LINGO2, ITPR2,
PRDM10, PARD6A, RABGEF1, LRRTM4, PRORP, KDM6A, RASL12, SASH3, IL4, FBXO42, UBE2W, SHH, BMP7, DVL3, ATG12, WWOX, MTIF2, RRAS2, SIRT2, RUBCN, HSF2, FGF19, NOS3, ARF5, CAPN5,
BAX, SLC2A5, REM2, C18orf32, ATP1B1, MECOM, DAPK1, PMS1, LRCH1, GRIP2, PASK, PLCH1, TSEN54, APPL1, HSPG2, PTGS2, SEC16A, NTRK2, GDF2, SOS2, CAPN3, VAV1, CAT, RASGRP4, GRAPL,
NF1, FKBP2, CDH1, DOK5, RIT2, RAC2, STAT5B, LRRC8C, ARL8A, BBC3, CCNA1, MMP9, ELANE, MAP2K2, CALM2, RAC1, IRGM, KDELR3, ATAD2B, AKT1, FRAT2, MYC, TLR8, IL18, HIPK3,
PIK3CG, TRIB2, DHDDS, RNF5, ALAS1, KLHDC10, LAMP2, HSP90AA1, HDAC7, EEF2K, PRDM4, ORMDL2, DNAJB1, CLU, BACE2, ALPK1, OTUB1, SEC23B, RAD51C, CASP2, RGS9, BAZ2B, PPEF2, CASK, DYRK3,
PTPRH, DMC1, TP53, TNFRSF1A, SEC61B, ATXN2, SDC1, EDEM2, CYP2E1, RHOJ, PACS2, TMEM43, CCND1, RASGEF1B, PARD6G, EGF, LRRC57, ALAS2, SEC13, CAPN6, AIF1, HTT, PPM1F, TNFRSF10A, MFHAS1,
RERG, CREB1, SPHK1, TIFA, CD34, PIGA, APC2, MAP2K5, LRRC4, FKBP14, IRS2, BGN, YWHAG, PRKAB2, DCN, BDNF, USH2A, GADD45B, RPP40, RPL10, GLIS1, PPP2R5D, DGCR8, HSPA4, PTPN4,
GP1BA, ABI1, GDF11, JUN, PARP1, PDZD7, RGS13, GRAP2, ARL5B, LNX1, FKBP9, GRID2IP, RIT1, LONRF2, IKBKG, BOLA2B, UBE2D2, GDF5, PTPN1, RAD51D, POP7, EIF4A1, HHATL, PTPRN, HSP90B1,
CAPN13, SRPK2, ARL4C, FKBP6, ATF5, HHAT, SMARCA4, POP4, CCK, LRRC15, MAP1A, YY1, RGS10, HACE1, GBA1, MAPK6, BCAP29, RESP18, LRRC66, HTRA2, RAC3, ERP29, RAB14, ACAA1, FRAT1,
ATP2A2, PI4KA, GALT, HSPA9, PPP2R5E, CAPN12, SLC27A2, RND3, FKBP5, UBE2O, PRKAA2, CTNNB1, DNAJB9, WDR64, BRCA1, LGR4, PPM1L, PTPRT, IL13, ADGRA3, PTK2, ALG1L2, MAP3K5, RAD51B, HMOX2,
GAK, MAPK11, PTPN20, EGFR, AGO4, DSC2, GDF9, TADA2B, EFNB2, LGR5, PTPN9, MNS1, VASH1, ERLEC1, HSPB2, AMH, RPP38, LBR, NFYB, COPS5, CDC34, VAPB, FOXM1, RPS6KB1, STUB1,
LRRTM3, CYLD, PIK3C3, ZC3H12A, TBCE, DECR1, CUL5, POMT2, LRR1, FADD, NFKBIZ, APOE, IGHV4-38-2, KAT2A, RGS20, HSF4, BLOC1S1, IGF2, RGS19, ECM2, GAPDH, PLCB4, DERL2, CRTC2, RANBP2,
CERS1, PAG1, TAF7L, CTSL, ALB, SMARCC1, DOK1, MTTP, LEFTY2, MPI, MLH1, SOD1, EIF2AK3, HELZ2, TRADD, MAP1LC3B, IGFALS, FAM174C, UBE2E2, CASP9, DROSHA, MGAM, GABARAPL2, IL17A, FRMPD2,
RGS21, MAPK10, PIK3C2B, EGFLAM, BIRC2, PLCH2, SCAP, PTPN7, PLCE1, ATG5, TGFB3, MT-ND1, EIF2AK4, LRRK2, LRRC28, ETNK2, RGS2, AGRN, EIF4G3, BACE1, PADI1, MAPK1, LRIT2, STAT2, DYRK1A,
NCSTN, PIK3R2, ARF3, APP, CREB3L1, ANGEL1, NPLOC4, INHBA, UBE2Z, PTGER3, PTPN18, PLCB1, APC, MAPK7, HERPUD2, CASP1, SLC2A1, BMP2, RGS11, BID, GOPC, ITPKB, TNFRSF9, ALG1L1P, NUMB,
ABCB11, AVP, MBTPS2, HMGB1, RPP25, RIGI, WDTC1, EFNB3, ACACA, DNAJC6, ATP2A1, GANAB, RHOBTB1, CASC3, CFC1, NAPSA, CERS2, VCP, EIF2B2, CARD11, STAT3, FOS, RAB12, ZFYVE1, ARV1,
GAST, PKM, MAPK14, GGA2, PLD1, SCRIB, LRFN5, GANC, RAP2C, INPP5K, G6PC1, BMP15, GGT1, SHANK1, PRKRA, STK11, ARL10, PDPK1, DDX41, SYNJ2, RHBDL3, CHAD, ASNS, NKTR, RRAS,
PPP3CB, CRIPTO, BAZ1B, CREB3L4, TMBIM4, CPLANE2, TSSK3, NMRK2, EDAR, RTN4RL1, TGFBR2, PTPN3, DSP, BNIP3L, HSFX1, INS, NFKBIA, TPBGL, TPBG, RICTOR, PGA4, APAF1, CALR, INPP5E, SEC63,
LRRC63, RASGRP1, LRRC8A, DSTN, HLX, LRFN2, PPP1R15B, FKBP10, SEC62, USP14, DAB2IP, CDH17, LRRC53, TRIAP1, FRS3, GRIP1, TIGD1, INHBC, POMT1, CSNK1A1, PLCL2, SIRT1, PTRH2, SLC2A7, MAP2K1,
ARL16, SFN, CLK3, OPTC, LEF1, INSIG1, TRIM3, INS-IGF2, PSEN1, PLCD3, TRPT1, CLP1, UBE2K, SMPD1, CLPB, DIS3L2, VDAC1, IRS4, RGS16, POP1, CAPN9, CHKB, TLR9, YIPF5, CBL,
RTL10, LRRD1, GPN2, PTPRC, REM1, RD3, LRGUK, FASN, UBE3A, LRRC55, PTPN23, HGS, TXNIP, MOGS, LMCD1, ROMO1, HRAS, RBMS3, UFD1, CALM3, NFE2L2, RTCB, LRRC18, OMD, YWHAH,
GRP, BNIP3, FKBP1C, CDC42, CTNNA1, IL2, EDA2R, BIRC3, STX18, INF2, AMFR, GLIS2, BAZ1A, CRK, CUL3, HRK, KRAS, CASP7, MARCHF6, TAX1BP1, ERBB4, EIF2AK1, PEMT, ATF3, MYCN,
FOXO3, PARD6B, GOLPH3, FIS1, VAV2, CTSE, HIPK1, CAPN11, PAK5, PPP5C, SMG1, DNAJC2, TM7SF2, ADGRA1, UBE2G1, ARL11, YWHAZ, SHC3, RAP2A, PTPRJ, INPP5D, IRS1, ELF2, CDCP1, BAD,
CDKN2B, RGS4, TLR3, FAU, KLHDC9, DOK3, RBBP6, RASL11A, HS3ST2, AGR2, GDF7, KERA, GDF15, TARDBP, H3-7, CREB3L2, TMBIM6, RALA, ALG2, SEL1L2, UBE2T, LRTM2, NTAQ1, ICAM5, TARBP2,
DNAJC10, BCL3, PARP16, SLC35B4, UBE2N, LRRC26, MAPK9, C6orf118, FTHL17, UGGT1, RHOG, AXIN1, UGP2, STAT1, ANKHD1, PMAIP1, TNF, ALG11, TCF4, NODAL, PPM1A, IL6, LRRC52, SOCS3, DOLK,
TRIM23, WFS1, AXIN2, CD4, PTPRZ1, TSLIG3B, ARL17B, LRRC39, PTPRN2, MFN1, ZBTB7B, NKRF, S100A13, HYOU1, CACUL1, PLCB2, OPN4, CAPN7, HSPB1, SHC1, FOXO1, PYGM, DERA, KHK, ADGRA2,
PTPN12, PPIL1, SCN10A, LEP, DYRK2, SCN11A, CEBPZ, NMRK1, CECR2, FMNL1, IGSF10, RPL30, RASL10A, DNAJC27, TNFRSF10B, EP300, PIK3R1, UBA5, MAN1A2, INHA, CAPN1, BIK, RNF139, BAG3, CIB1,
ISLR2, KDELR1, FKBP1B, BCL6, UVRAG, IL7, IGFBPL1, IGHV3-43D, LRRC30, CERS6, TNS2, CREB3, LRFN4, ARL6, XIAP, SLF1, VAPA, LRRC10, FRS2, ARFGEF1, HSPBP1, UBXN4, SLC9C2, AGO2, SURF4,
ASF1A, PIK3C2A, ANKRD17, TNFAIP3, VPREB1, SNCA, XRCC6, TSKU, MAPRE3, USP32, PLCD4, TRAF2, UBE2D4, EIF2S2, LRWD1, FKBP4, SORBS3, STT3A, ATG7, KIF16B, ESYT1, YWHAQ, PINK1, TNFSF10, MSTN,
ACO1, PTPRQ, TPT1, JUP, IGFBP1, ERAS, RPSA, KLHDC1, CASP3, SYVN1, SPON1, ESRRB, A1BG-AS1, POTEF, SPO11, UBE2U, ITPR1, NUMBL, LRRC4B, RPL10L, UBE2J1, EYS, UBE2G2, SAMSN1, PTPN5,
RNFT2, PIM2, MAOA, CAPN15, CHURC1, NFYA, MAPRE2, EARS2, MAGI3, TGFB1, PTPRF, MCL1, PDIA6, BCL2, SREBF2, ERP44, KDM6B, HERPUD1, KLF2, PDIA5, RALGPS2, GRB2, ARL5A, SESN2, GNRH2,
DDIT3, ENC1, NHERF2, ARL9, OPTN, CDR2, SDHC, GRAP, RYR3, RAP2B, KEAP1, LRSAM1, GABARAPL1, MSH6, RABL2A, ACO2, SLC1A1, UBE2L3, PPP5D1P, RB1CC1, BMP6, IGFBP7, PDZD2, DIRAS3, RASGRF2,
SLC2A11, EDEM3, OCRL, TSC2, ALG1, GLIS3, CPN2, RYR2, ESRRG, ORMDL1, THRB, BECN1, EFNA5, PTCH2, CAPN14, LRRC37A2, LRRC1, STK32C, TXNDC5, CANX, MYH6, BCL2L11, GDF3, RXFP1, PTPRM,
CYBB, MAP2K7, LOC102724560, NFKB2, ETNK1, ALDH18A1, SLC33A1, ATIC, PLCG1, CHKA, SASH1, HUNK, SLC11A2, PPM1N, ITSN2, RASGRF1, TELO2, MESP2, CCNE1, PODNL1, LRRC69, TNFRSF4, GATA3, EIF4E, PDZD11,
NPL, EIF4EBP1, PGA3, COMT, LEPR, MAPK4, SHOC2, CXCL8, ATG9A, WASL, SLC27A5, TLR5, BOLA2, NEDD4L, LINGO4, PPP1R15A, UBE2I, PRKAB1, LRRC32, LRRC17, CAPN2, LRRC2, TXNDC11, FMN1, LRRIQ4,
NCK1, DAP, RGS17, UBE2A, TRAF7, SCNN1G, MTNR1B, SEL1L, LRRC19, STK40, GPT, PATJ, PCK2, DDX1, PTPRA, PPP1CC, GAPVD1, MAP3K1, ANKRD40, NFKB1, BFAR, PARK7, ATCAY, MRAS, ERBIN,
BPTF, DVL2, UBE2R2, OGN, AMBRA1, SAR1A, ATG14, ARL13B, CLGN, CFL2, ACTG1, NHERF4, TRPM7, PPP6C, RASD2, OMG, APH1A, RAB39A, RAP1B, RNF216, PLCB3, STIP1, ATF6B, TSSK4, SEC23A,
SEC24D, ARF6, ATG16L1, DLL1, DOK4, PAK2, ENDOG, CASP8, ATR, RHOQ, RASGRP3, UBE2E1, LRRC4C, MIB2, DGAT2, RAB25, PAK3, MRPS14, ARL3, PPM1E, TAMALIN, MANF, CACNG3, TADA2A, ANKRD45,
ATG10, MOSPD3, ADIPOQ, SLC2A3, SOS1, ZFYVE19, GEM, TNS3, NGF, PTPN11, LRRC37A, AGO3, CTSB, ITPR3, RHEBL1, DSC3, TRIB3, PTPN13, SAR1B, NCKAP1L, ABI2, UBQLN2, DIRAS1, PTPRO, PGA5,
MAF, PSEN2, RAB2A, SUPT3H, RHOB, WDFY2, ATG13, BCORL1, RFC2, RALGPS1, DIS3L, RHO, YRDC, GDF6, STMND1, CFLAR, WAS, SIGMAR1, EFNA2, PPP3CC, PHLPP2, MRPL16, TLR2, DNAJC3, TNFRSF1B,
HSPA1A, LRRC37A3, CSNK2B, SLC2A4, PGAP1, RPP14, MAPK12, APOB, ISLR, PPP1CB, EIF2A, GP1BB, ARL4A, FKBP7, CSNK2A1, RAB7A, RPTOR, RIPK4, TONSL, VEGFA, HIF1A, LRRC58, PTPN21, SEC24B, HNF1A,
PPARG, EIF4G1, SQSTM1, PTPRE, PDP2, SNRPE, EXO1, CREB3L3, RAB2B, HDAC1, RPS6, PARD3B, SIL1, TDP1, BHLHA15, ERO1A, MBTPS1, PTPN14, EPYC, ARL4D, ATG3, NSF, ALG12, RMDN3, RTN4R,
UBE2S, MAPT, SH2D1B, MPDZ, TBKBP1, SLC6A4, ESRRA, DOK2, PPP2R5B, PAK1, PPP2CA, BIRC6, CUL1, TAF7, CHFR, CBLC, VTN, IFT43, LRIT3, RGS12, KRI1, FKBP8, SAMD5, CCL2, INHBB,
BUB1B-PAK6, LRRN2, PPM1K, RPP30, LRRTM1, DCTN5, ATF2, RGS5, MLXIPL, UGGT2, MYD88, FKBP1A, OS9, TNFRSF8, ERO1B, IL5, EIF2AK2, EFNA4, RGS18, RHOC, HSD17B10, PSENEN, RHOU, GPR78, MAP1LC3A,
PDIA2, LRRC7, RHOV, PTPRD, HSPA8, RND2, TRAF1, RANGAP1, TLR10, USH1C, LRRC10B, NLRP3, SERP1, SEC31B, HMOX1, PTPN2, TRMT10C, PTPN6, NDUFAB1, TRIL, SLC2A14, SREBF1, PALB2, RND1, TRAP1,
DNTT, GFAP, ITSN1, LRFN3, PMS2, TLR4, BMP8A, DELE1, LHFPL1, LAMP1, PXN, RTN4RL2, SEC31A, COG7, PLA2G4A, PP2D1, ADCY5, LRRC24, BMP4, JAG2, LGALS3, ISYNA1, NRROS, CASKIN2, CPVL,
MAP2K4, TSEN34, SYNJ2BP, DKC1, HIPK4, ASPN, SMARCA5, MAP3K6, VDAC2, CAPN8, PTPRK, GP9, MOSPD1, VASN, ORMDL3, RPS15, PLIN2, ASF1B, TGFA, INPPL1, DIABLO, PTPRR, PPEF1, SLC2A9, PPM1D,
ZNF622, RFX6, TPTE2, KLHDC2, TSSK6, UBE2J2, PIK3R4, PIK3CA, PDE6B, RAP1A, CBLB, MON2, MIB1, PPTC7, DNM1L, ATM, GDF10, TMBIM1, TRAF3, PLOD1, UBE2C, ADGB, PPP3CA, DDIT4, PAK4,
DYRK1B, DERL1, PRKCA, SOD2, DOK7, LGR6, FBXO11, INPP5B, PPP4C, ATP2A3, CAPN10, RAPGEF1, NRAS, YWHAB, PIM1, RAG2, SIRT5, CLIP4, IREB2, PLCZ1, LAMA2, UBQLN1, POMC, BAK1, ARL14,
CDH2, PPP2CB, TRUB1, TRAF5, PPM1G, RXFP2, EFNB1, SCD, TFAM, PRDM16, PEX1, VAV3, IL1B, MAPK8, ENOPH1, RABEPK, HSP90AB1, IL10, PODN, SMARCC2, DPAGT1, PRDM1, RAB39B, ATF6, TSEN2,
RAB11B, KAT2B, PKLR, POP5, CTSA, EEF2, GCK, AUP1, TNS1, LRG1, MTOR, XRCC3
